Set: PMC7941712-40478 2021 1135 MOESM12 ESM.xlsx-Table S4D DEG ST-EPN-RELA-Unnamed 6 RELA
Species: Homo sapiens
Database: Enrichr library Rummagene transcription factors
Study: PMC7941712
Set type: gene sets mined from supplementary tables of open-access papers
Resource: https://rummagene.com/

Genes (1726):
A4GALT, AAGAB, AAK1, ABCA6, ABCA8, ABCA9, ABCB1, ABCB4, ABCG1, ABCG2, ABHD15, ABLIM3, ABTB2, ABTB3, ACE, ACOT7, ACP3, ACSL5, ACSS1, ACTN2, ACVRL1, ADA, ADAM12, ADAM18, ADAM23,
ADAM33, ADAMDEC1, ADAMTS1, ADAMTS19, ADAMTS2, ADAMTSL2, ADAMTSL4, ADAP1, ADCK5, ADCY4, ADCY5, ADCY8, ADCYAP1, ADCYAP1R1, ADGRA2, ADGRB1, ADGRB3, ADGRD1, ADGRF5, ADGRG1, ADGRL2, ADGRL4, ADGRV1, ADORA2B, ADPRH,
ADRA2C, ADSS1, AFAP1L1, AFAP1L2, AFF2, AHCYL1, AIF1L, AIM2, AKIRIN2, AKT1S1, AKT3, ALAS1, ALCAM, ALLC, ALPL, ALS2CL, ALX3, AMD1, AMIGO2, ANGPT2, ANGPTL6, ANK2, ANKDD1A, ANKFY1, ANKLE1,
ANKRD10, ANKRD13B, ANKRD13C, ANKRD53, ANKRD65, ANKRD9, ANO1, ANO2, ANO4, ANPEP, ANTXR1, AP3B2, AP5B1, APAF1, APBA2, APBA3, APMAP, APOLD1, ARAP3, ARC, AREG, AREL1, ARFGEF3, ARHGAP19, ARHGAP25,
ARHGAP28, ARHGAP4, ARHGAP42, ARHGAP45, ARHGDIA, ARHGEF12, ARHGEF3, ARID3A, ARID3B, ARMCX4, ARNT, ARPC1B, ARRB1, ASB5, ASB9, ASCL1, ASCL2, ASIC2, ASPA, ASPHD1, ASPM, ASPSCR1, ASTN1, ASXL3, ATAD3A,
ATAD3B, ATAD3C, ATOH7, ATP11A, ATP2B2, ATP6V1C2, ATP8A1, ATRNL1, AVL9, AVPR1A, AXIN2, AXL, B2M, B3GALNT1, B3GALT1, B4GALNT1, B4GALT6, BAHCC1, BAIAP2, BAIAP2L1, BAX, BCHE, BCL11A, BCL11B, BCL6B,
BCOR, BDNF, BEGAIN, BEND4, BEST3, BGN, BHLHA15, BHLHE22, BICDL1, BIK, BIN1, BIRC5, BMF, BMPER, BMPR1B, BOK, BRINP2, BRINP3, BRIP1, BRPF3, BRSK1, BRSK2, BSN, BTC, BTG1,
BTG3, BTNL9, BTRC, BUB1, C2CD4B, C2CD4C, C7, CA10, CA11, CA12, CA2, CA4, CA8, CABP7, CACNA1B, CACNA1D, CACNA1G, CACNA1H, CACNA1I, CACNA2D1, CACNA2D2, CACNA2D3, CACNB1, CADM1, CADM2,
CADM3, CADPS, CALB1, CALB2, CALCRL, CALD1, CAMK2B, CAMK2N1, CAMK4, CAMSAP3, CAMTA1, CAPN10, CARD10, CARHSP1, CASKIN1, CASKIN2, CASP1, CASP4, CASP5, CASQ1, CASZ1, CAVIN2, CBFA2T3, CBLN2, CBLN4,
CBX2, CBX4, CCDC122, CCDC141, CCDC18, CCDC187, CCDC24, CCDC3, CCDC68, CCL18, CCL3, CCL3L1, CCL3L3, CCM2L, CCN4, CCNB2, CCND1, CCSAP, CCSER1, CD163, CD247, CD248, CD36, CD40, CD55,
CD72, CD82, CD93, CDC14B, CDC14C, CDC25A, CDC25C, CDC42EP5, CDC7, CDH10, CDH11, CDH22, CDH24, CDH5, CDH7, CDHR1, CDK1, CDK5, CDK5R1, CDKAL1, CDKN1C, CDKN2A, CDKN2B, CDON, CEBPA,
CEL, CELF3, CELF4, CELF5, CELSR3, CEMIP2, CENPE, CEP68, CEP89, CERCAM, CERK, CES3, CFAP410, CFH, CHAF1B, CHD3, CHD5, CHDH, CHGA, CHGB, CHL1, CHML, CHRDL2, CHST1, CHST12,
CHSY1, CHSY3, CIB4, CISH, CKAP2L, CLCA2, CLDN10, CLDN11, CLDN5, CLEC14A, CLEC3A, CLIC3, CLIC4, CLSPN, CLU, CLVS2, CMIP, CMTM8, CMTR2, CNGA3, CNIH2, CNOT9, CNTN4, CNTN5, CNTNAP1,
CNTNAP2, COBLL1, COL14A1, COL18A1, COL1A1, COL1A2, COL23A1, COL3A1, COL4A1, COL4A2, COL5A2, COL6A1, COL6A3, COL6A5, COL9A1, COL9A3, COLGALT2, COMP, CORIN, COX19, CPEB1, CPLX1, CPT1A, CPT1C, CR1,
CR1L, CRABP1, CRABP2, CRACDL, CRACR2B, CREG1, CRH, CRMP1, CROCC, CROT, CRYBA4, CRYM, CSGALNACT1, CSMD2, CSNK1G1, CSPG4, CSPG5, CTSC, CTSK, CUX2, CX3CL1, CXCL1, CXCL2, CXCL3, CXCL5,
CXCL6, CXCR4, CYB5R5, CYP1B1, CYP26A1, CYP26B1, CYP3A43, CYP3A5, CYP4X1, CYP7B1, CYRIA, CYYR1, DACH1, DACT1, DBI, DCAF12L1, DCAF12L2, DCAF4, DCAF4L1, DCAF4L2, DCAF7, DCC, DCLK2, DCN, DCX,
DCXR, DDAH2, DDB2, DDIT4, DDX25, DDX3Y, DDX49, DEFB124, DENND10, DENND10P1, DENND2D, DENND6B, DEPDC1B, DGAT1, DGKB, DHH, DHX58, DIO2, DIO3, DIPK2B, DIRAS1, DISC1, DISP2, DISP3, DKK1,
DKK2, DKK3, DLG5, DLGAP5, DLK1, DLL4, DLX1, DLX2, DMRT2, DNAH14, DNAJC12, DNASE1L2, DNM1L, DNM3, DOC2B, DOCK3, DOK4, DOT1L, DPF3, DPP4, DPP9, DPT, DPY19L1, DPYSL4, DRAXIN,
DRP2, DSCAM, DSEL, DSP, DTL, DUSP10, DUSP26, DUSP4, DUSP6, DYNLT2, DYRK1B, EBF1, EBF2, EBI3, ECE1, ECE2, ECEL1, ECSCR, ECT2, EDA, EDIL3, EDNRA, EDNRB, EEF1A2, EFNA2,
EFNA3, EFNA5, EGF, EGFL6, EGFL7, EGR1, EHD3, EHD4, EIF1, EIF1AX, EIF1AY, ELAPOR2, ELAVL2, ELAVL3, ELAVL4, ELF3, ELF4, ELFN1, ELK3, ELK4, ELL3, ELN, ELOVL2, ELOVL7, EMCN,
EME2, ENG, ENPEP, ENPP1, ENTPD1, ENTREP2, EOGT, EOMES, EPAS1, EPHA10, EPHA2, EPHA3, EPHA7, EPHA8, EPHB2, EPHB3, EPHB4, EPHX4, EPOR, EPPK1, EPS8, EPS8L1, ERC2, ERCC6L2, ERCC8,
ERG, ERICH4, ERO1B, ESAM, ESCO2, ESM1, ESPL1, ESPN, ESX1, ESYT3, ETS1, ETS2, ETV4, EWSR1, EXO1, EXOC7, EXTL1, EYA1, F2RL2, F7, FABP5, FABP5P3, FAH, FAIM2, FAM110B,
FAM110D, FAM135A, FAM162B, FAM163A, FAM167A, FAM171B, FAM174B, FAM184B, FAM222A, FAM241A, FAM43A, FAM43B, FANCB, FANCI, FANCM, FAP, FAR2, FASN, FAT4, FBLIM1, FBLN1, FBLN2, FBP2, FBXL6, FBXO31,
FBXO38, FBXW2, FCHSD1, FCMR, FEM1B, FGD2, FGD5, FGD6, FGF10, FGF11, FGF12, FGF18, FGFR3, FGFRL1, FHDC1, FKBP5, FLI1, FLRT1, FLRT3, FLT1, FLT4, FMNL3, FMO2, FMOD, FNDC11,
FOXD1, FOXF1, FOXF2, FOXN4, FOXO6, FOXP2, FOXQ1, FREM2, FRK, FRMD4A, FRZB, FXYD2, FZD1, FZD10, FZD2, FZD9, GABRA2, GABRA3, GABRB1, GABRB3, GABRD, GABRQ, GAD1, GAD2, GADD45G,
GALE, GALK1, GALNT14, GALNT16, GALNT9, GAREM2, GAS2L3, GATA2, GATA5, GBP1, GBP2, GBP3, GCGR, GCH1, GCNT2, GDAP1L1, GDF10, GEN1, GET4, GHR, GIMAP6, GINS2, GJA4, GJC1, GJC2,
GK5, GLCCI1, GLI2, GLIS1, GNAL, GNG3, GOLGA7B, GPC1, GPC3, GPC6, GPHRA, GPHRB, GPIHBP1, GPLD1, GPR137B, GPR146, GPR153, GPR155, GPR158, GPR161, GPR85, GPRIN3, GPSM1, GPX3, GRAP,
GRAPL, GRB14, GREB1, GRHL3, GRIA2, GRIK2, GRIN2C, GRIP1, GRK5, GRM1, GRM3, GRM8, GSE1, GSN, GSX1, GTSE1, GUCA1A, GUCA1ANB-GUCA1A, GUCY1A1, GUCY1A2, GUCY1B1, H1-6, H4C1, H4C11, H4C12,
H4C13, H4C14, H4C15, H4C16, H4C2, H4C3, H4C4, H4C5, H4C6, H4C8, H4C9, HACD4, HACL2, HAP1, HAPLN1, HDAC4, HDAC9, HELLS, HELZ2, HEPH, HERC1, HERC6, HES2, HES5, HES6,
HEYL, HIF3A, HIGD1B, HINT1, HJURP, HK2, HMCN1, HMGCLL1, HMX1, HOGA1, HOMER1, HOMER2, HOOK1, HOXD4, HP1BP3, HPGD, HRH3, HS3ST3A1, HS3ST3B1, HS6ST1, HS6ST2, HSD3B7, HSF1, HSPA12B, HSPA4L,
HSPB1, HSPG2, HTR2C, IBA57, IBSP, ICMT, ICOSLG, IER2, IFI44, IGDCC3, IGDCC4, IGFBP1, IGFBP3, IGFBPL1, IGLON5, IGSF3, IGSF9, IKBIP, IL17RA, IL17RB, IL18R1, IL18RAP, IL1R1, IL1R2, IL1RAPL1,
IL20RA, IL33R, IL3RA, IL4R, IL7, IMPDH1, INAVA, ING5, INPP4B, INPP5A, INSM1, INSR, INSYN1, INTS1, IQGAP2, IQSEC1, IRAG1, IRAG2, IRAK2, IRAK3, IRF1, IRX3, IRX5, ISG20, ISLR2,
ISOC1, ITGA1, ITGA5, ITGA7, ITGA8, ITGA9, ITGBL1, ITM2A, ITPKA, ITPKC, JADE2, JAG1, JAG2, JAK2, JAKMIP1, JAKMIP3, JCAD, JPH3, JUNB, JUND, KANK3, KANSL3, KBTBD12, KBTBD2, KCNA1,
KCNA2, KCNA3, KCNC4, KCND2, KCNE3, KCNH6, KCNJ3, KCNJ4, KCNJ6, KCNK1, KCNK10, KCNK3, KCNK5, KCNK6, KCNQ2, KCNQ5, KCNT2, KDM5D, KHDRBS3, KIAA0319L, KIAA0408, KIF1A, KIF20A, KIF21A, KIF21B,
KIF23, KIF26A, KIF26B, KIF7, KIFC2, KIT, KL, KLC1, KLF12, KLHDC8B, KLHL14, KLHL25, KLHL4, KLHL42, KRAS, KREMEN1, KRT6A, KRT6B, KRT6C, KRT75, KSR2, L1CAM, L3MBTL1, L3MBTL4, LACC1,
LAIR1, LAIR2, LAMA2, LAMA3, LAMA5, LAMB1, LAMC2, LAMC3, LAMP3, LARGE1, LARP4, LARP4B, LDB2, LEF1, LEMD1, LFNG, LGR5, LHX2, LHX6, LIF, LIMK1, LIN28B, LIN7A, LINGO1, LIPE,
LIX1, LMAN2, LMF1, LMNB1, LMO1, LMO7, LMOD1, LNPEP, LNX1, LPAR3, LPCAT1, LPL, LRATD1, LRFN5, LRP4, LRP8, LRPAP1, LRRC17, LRRC32, LRRC42, LRRC75A, LRRN2, LRRTM4, LSAMP, LSMEM1,
LTBP2, LUM, LY6H, LYN, LYPLA1, LYSMD2, LYST, LYVE1, LZTS1, MAFG, MAGEL2, MAGI3, MAJIN, MALT1, MAMDC4, MANEAL, MAP3K3, MAP4K2, MAP7D2, MAPK11, MAPK8IP1, MAPKAPK3, MAPRE3, MAPT, MAST1,
MATN3, MC2R, MCF2, MCF2L, MCM10, MCMBP, MDFI, MDK, MEAK7, MECOM, MED30, MEGF6, MERTK, MEST, MEX3A, MEX3B, MEX3D, MFAP2, MFNG, MGAT3, MGAT5B, MGLL, MICAL2, MICALL2, MIDN,
MIIP, MINAR1, MKI67, MLKL, MME, MMP16, MMP25, MMRN1, MNDA, MORC2, MOV10, MOXD1, MPDU1, MPPED2, MPZL2, MR1, MRC1, MROH6, MSI1, MT3, MTA2, MTFR2, MTMR7, MTSS1, MTSS2,
MUC2, MUC4, MXRA8, MYCT1, MYLIP, MYLK2, MYO1B, MYO3A, MYO3B, MYO7A, MYOZ3, MYT1L, N4BP3, NAALAD2, NAB2, NALCN, NALF1, NALF2, NAPB, NAT1, NAT2, NAV1, NBEAL1, NCAN, NCAPG,
NCAPH, NCAPH2, NCEH1, NCKAP5L, NCOA7, NCOR2, NDC80, NDOR1, NDRG4, NDST1, NDST2, NEFH, NELL1, NES, NEUROD1, NFASC, NFAT5, NFATC4, NFE2L2, NGFR, NHLH1, NHS, NHSL2, NID1, NID2,
NISCH, NLRC3, NLRC4, NMU, NOL4L, NOS1, NOSTRIN, NOTCH3, NOTUM, NOX4, NPAS2, NPB, NPR1, NPTX1, NPTXR, NR1I3, NR2E1, NR2F2, NR5A2, NR6A1, NRARP, NRG2, NRIP1, NRIP2, NRK,
NRP1, NRP2, NRTN, NRXN1, NRXN2, NSG1, NTNG2, NUDCD2, NUDT17, NUP210, NUP58, NYNRIN, OAF, OBSL1, OCIAD1, OIP5, OLFM1, OLFML3, OLIG1, OLIG2, ONECUT1, ONECUT2, OPCML, OPRK1, OSBP2,
OSBPL10, OSBPL7, OSR2, OTOP2, OTUD7A, OTX2, OXR1, P2RX5, P2RY1, P2RY14, P4HA3, PABPC4L, PACSIN3, PAG1, PAK5, PANK1, PANX1, PAPPA, PAPSS2, PARP14, PBK, PBX3, PCBP3, PCDH1, PCDH12,
PCDH17, PCDH18, PCDH8, PCDHB13, PCDHB3, PCDHB8, PCLO, PCOLCE, PCOLCE2, PCP4L1, PCSK1, PCSK2, PCSK6, PDCD1LG2, PDCD5, PDE10A, PDE2A, PDE3A, PDE4D, PDE5A, PDE8B, PDGFA, PDGFRA, PDGFRB, PDZD2,
PDZK1, PDZK1P1, PDZRN3, PDZRN4, PEAR1, PECAM1, PEX11A, PF4, PF4V1, PFKFB2, PGBD5, PGF, PHF20L1, PHF21B, PHIP, PHLDA1, PHLDA2, PHLDB2, PHYHIPL, PID1, PIDD1, PIEZO1, PIK3IP1, PIK3R1, PIK3R2,
PIK3R3, PIM3, PIP5K1B, PKDCC, PKIA, PLA2G4C, PLA2G7, PLA2R1, PLAGL1, PLAU, PLCB1, PLCH2, PLCL2, PLEKHA8, PLEKHA8P1, PLEKHG2, PLEKHH2, PLG, PLIN1, PLIN2, PLK4, PLPP7, PLS1, PLXDC1, PLXDC2,
PLXNB2, PLXNC1, PMAIP1, PMP2, PMP22, PNMA3, PNOC, PNPLA2, POC1A, POLD4, POLK, PON2, POPDC1, POPDC3, POU2F1, POU3F1, PPARGC1B, PPFIA3, PPFIBP2, PPM1H, PPP1R14A, PPP1R14B, PPP1R16B, PPP1R17, PPP2R2C,
PRDM11, PRDM16, PRDM2, PREX1, PRKACA, PRKAR1B, PRKCD, PRLHR, PRND, PRR16, PRR5, PRRG1, PRRX1, PRSS1, PRSS12, PRSS2, PRSS3, PRSS35, PRSS3P2, PSD2, PSMB2, PSMG4, PTGER2, PTGFR, PTH1R,
PTHLH, PTN, PTP4A3, PTPN20, PTPRG, PTPRS, PWWP2B, PYCR1, PYHIN1, QPCT, QSOX1, QTMAN, RAB11FIP4, RAB26, RAB33A, RAB37, RAB38, RAB3B, RAB3IP, RAB7B, RAC3, RAI2, RALGPS2, RALYL, RAP1GAP,
RAPGEF5, RARRES1, RASAL2, RASEF, RASGRP1, RASGRP3, RASIP1, RASL10A, RASL11B, RBFOX1, RBFOX3, RBM25, RBMS3, RBPMS2, RCOR2, RDH10, RECQL4, RELA, REPS2, RERG, RERGL, RFLNB, RGCC, RGL3, RGMB,
RGS16, RGS17, RGS20, RGS3, RGS4, RGS5, RGS7BP, RHBDL1, RHBDL2, RHOBTB3, RHOU, RIMBP2, RIMS2, RIMS3, RIN3, RMND5A, RNF103, RNF130, RNF144B, RNF207, RNF213, RNF43, ROBO1, ROBO4, ROR2,
RORB, RPH3AL, RPRM, RPS4X, RPS6KL1, RRAD, RRM2, RSPO4, RTN2, RTN4R, RTTN, RUFY2, RUFY3, RUNDC3A, RUNDC3B, RXRA, S100A2, SACK1B, SACK1D, SACK1G, SACK1H, SALL3, SAMD12, SAMD14, SAP30L,
SAPCD2, SCARA3, SCG3, SCG5, SCLY, SCN1B, SCN2A, SCN3A, SCN3B, SCN5A, SCN7A, SCN8A, SCNN1G, SCUBE3, SDC1, SDS, SDSL, SEC61A1, SEL1L3, SELENOM, SEMA5A, SEMA5B, SEMA6A, SERPINE1, SEZ6L,
SEZ6L2, SFRP1, SGK2, SH2D5, SH3BP1, SH3BP2, SH3BP5, SH3RF3, SHANK3, SHB, SHC1, SHISA2, SHISA6, SHISA8, SHROOM4, SHTN1, SIDT1, SIRAL2, SIX3, SLC10A4, SLC12A2, SLC12A7, SLC13A4, SLC16A7, SLC18A3,
SLC19A1, SLC1A3, SLC22A16, SLC22A23, SLC22A3, SLC22A8, SLC23A2, SLC25A37, SLC26A3, SLC26A7, SLC27A6, SLC29A4, SLC2A1, SLC2A12, SLC2A6, SLC30A2, SLC33A2, SLC35D3, SLC35E4, SLC36A1, SLC37A1, SLC38A11, SLC38A4, SLC38A5, SLC39A8,
SLC39A9, SLC44A5, SLC47A1, SLC47A2, SLC4A11, SLC4A3, SLC52A3, SLC6A11, SLC6A13, SLC6A17, SLC6A3, SLC6A6, SLC6A8, SLC7A10, SLC7A14, SLC7A3, SLC7A8, SLC9A1, SLCO1A2, SLCO2B1, SLCO4A1, SLFN5, SLIT1, SLITRK1, SLITRK2,
SLITRK4, SLITRK5, SMIM3, SMOX, SMPD3, SMTN, SNAI2, SNAP25, SNED1, SNTG2, SOCS1, SOCS3, SORCS1, SORCS2, SOSTDC1, SOWAHC, SOX11, SOX5, SOX8, SP5, SPECC1, SPESP1, SPINT2, SPNS2, SPOCK3,
SPRED1, SPRY1, SPTA1, SPTLC2, SPTLC3, SQSTM1, SREBF2, SRPK3, SRXN1, SSTR2, ST18, ST6GAL2, ST6GALNAC3, ST6GALNAC5, ST8SIA2, ST8SIA3, ST8SIA4, STAB1, STAM2, STARD10, STARD4, STARD8, STAT5A, STAT5B, STAT6,
STC1, STEAP1, STEAP1B, STK39, STMN2, STMN4, STOM, STOX2, STUM, STXBP5L, SULT4A1, SUSD4, SYCP1, SYNDIG1, SYNGR1, SYT1, SYT13, SYT7, SZRD1, TACC3, TAF5, TAFA2, TAL2, TAS2R10, TBC1D30,
TBC1D31, TBC1D8B, TBC1D9, TBX1, TBX15, TBX2, TBX3, TBX5, TBXT, TCERG1L, TCF15, TCF4, TCIRG1, TDO2, TENM1, TESC, TFAP2B, TFPI, TFPI2, TGM2, TGS1, THBS1, THEMIS, THOC6, THSD7A,
THSD7B, TICRR, TIE1, TIMELESS, TINCR, TIPE1, TK1, TKT, TKTL1, TLE1, TLL2, TLX1, TMC6, TMEFF2, TMEM132A, TMEM132B, TMEM132C, TMEM182, TMEM200A, TMEM200B, TMEM200C, TMEM204, TMEM234, TMEM255A, TMEM255B,
TMEM270, TMEM35A, TMEM37, TMEM44, TMEM45B, TMEM51, TMEM63C, TMEM71, TMEM74, TMEM74B, TMTC2, TMTC4, TNC, TNFAIP2, TNFAIP6, TNFRSF13C, TNFRSF18, TNFRSF21, TNFRSF25, TNFRSF4, TNFSF10, TNIP2, TNK2, TNPO1, TNS1,
TOP2A, TOR2A, TOX3, TP53I11, TP73, TPBG, TPCN2, TPD52L1, TPSAB1, TPSB2, TPSG1, TRAM1L1, TRAM2, TRERF1, TRIB1, TRIM2, TRIM55, TRIM9, TRIP6, TRMT2A, TRO, TRPC3, TRPC4, TRPC6, TSC2,
TSEN54, TSHR, TSLP, TSPAN15, TSPAN18, TSPAN33, TSPAN4, TSPAN7, TSPAN8, TTC39A, TTYH1, TTYH2, TWIST1, TWIST2, TXK, TXLNB, TXNIP, TYMS, UBAP2L, UBE2G2, UBE2QL1, UBE3A, UCN, UGT8, UNC119,
UNC5A, UNC5B, UNC5C, UNC80, USP22, USP31, USP9Y, UTF1, UTY, VASH1, VASH2, VASN, VAT1L, VAV2, VCAM1, VEGFA, VGLL3, VIPR1, VIRMA, VPS35L, VPS50, VSIG10L, VSNL1, VSX1, VWA1,
VWDE, VWF, WFIKKN2, WIF1, WNT11, WNT2, WNT7B, XIRP2, XKR6, YJEFN3, ZBTB24, ZDHHC22, ZDHHC8, ZEB2, ZFHX4, ZFPM2, ZFR2, ZFTA, ZIC1, ZIC2, ZIC3, ZIC4, ZIC5, ZMAT4, ZMIZ1,
ZMYM5, ZNF136, ZNF185, ZNF333, ZNF366, ZNF385C, ZNF423, ZNF486, ZNF506, ZNF521, ZNF536, ZNF557, ZNF558, ZNF569, ZNF655, ZNF679, ZNF697, ZNF704, ZNF722, ZNF735, ZNF780A, ZNF780B, ZNF804A, ZNF880, ZNRF3,
ZWINT
